SLC39A3
Homo sapiens, miEAA, miRTarBase mature

microRNAs (2):
hsa-miR-1-3p, hsa-miR-124-3p
